Transcription factor: ZNF300 (zinc finger protein 300)
Species: Homo sapiens
Database: ChEA3 tissue library, liver
Content: genes co-expressed with the factor in samples of this tissue

Co-expressed genes (300):
MINAR1, BTN2A3P, ZNF287, YWHAQ, EOGT, CBX1, SAP130, RP11-694I15.7, FSD1L, FCHSD1, KIAA1549, PRKCI, RTL6, YKT6, SLC38A1, SPIN1, ZNF239, IPO7, SCRN1, DENR, LIMA1, GBA1LP, CHD3, RP1-102E24.6, CCDC6,
GYG1P2, SLC35F3, ERCC3, C5orf34, NUFIP1, PRDM4, RP11-395L14.17, GNA12, YBX3, SPDL1, AADACL4, ITGB1BP1, FLYWCH2, EEF1G, PTPDC1, SNRNP200, FTSJ1, PXN, RP11-1166P10.1, ZDHHC7, EIF4G2, KHDRBS1, PSMC3IP, ANKRD13B, TRIP13,
ELF4, FGD1, TP53BP1, RIMKLB, CCDC102A, NHS, RP11-478H16.1, SNX12, RP11-25L5.2, RPL23AP50, AC002519.6, CIZ1, DADB-127H9.10, HOXA2, HNRNPH3, INPPL1, CACNB3, C22orf23, MTHFD1L, LDOC1, TMEM185B, ZFP69B, TMEM243, UGT2A2, GCNT1P1,
RARG, GPR173, TPD52L2, NIBAN2, AC105052.1, TAF6, VPS33B, NONO, SPATS2, CENPO, NDUFB4P9, AC068134.10, DLX1, KIAA0753, NEK11, ANKRD34A, KRT9, OR11M1P, RAB11FIP5, GPR156, POM121B, PLEKHG4, DNM1P38, ZNF280C, KCTD5,
CNPY4, ACTL6A, GTF2IRD1, ZBTB12, FANCG, ESYT2, CCT6A, RAB41, SYDE1, CCT5, ULBP3, NLGN3, FKBP10, DLG3, AC073052.1, HCN2, RP11-989E6.13, GPR107, RPL7AP60, XXBAC-BPGBPG34I8.2, HDAC2, OLFML2A, FSCN2, EXOC7P1, CDR2L,
HSF2BP, SIM2, MPP3, CDK16, GTF3C2, RNMT, WDR53, GTF3C4, COL6A4P1, LRFN4, PLCB3, RP11-478C6.5, HNRNPK, DBF4B, MTND3P1, ZNF300P1, BTBD3, TVP23C, FOXE1, COPB2, P3H1, NETO2, GPSM2, ATP1B3, RPL6,
MCIDAS, FMNL2, TSR1, GOLGA6L17P, METAP1D, CTXN1, PSME3, ZNF213, ME3, ZMYND19, P3H4, MYOF, PIEZO1, HNRNPUL1, PAIP1, TSLIG3B, CCT8, PKM, MYO10, ASAP2, PTPN14, CEP72, RNF182, SUSD5, AC145212.2,
PFN2, ANKLE2, CAMKK1, RAP1GAP2, FANCE, IQCB1, SNRPA1, RP11-100G15.7, TRIO, NLGN2, LIMK1, STIP1, TCERG1, CEP55, RP13-685P2.7, SF3B2, NPIPA3, PLXNA1, ZNF738, CHPF2, ARHGEF33, PLEKHN1, CACNB1, EXTL2, ZNF607,
CASQ2, OXSR1, RAN, MFAP1, MAP4, PIP5K1A, CFAP184, SLC25A24, HMGXB3, OLR1, ZNF384, DCTN1, GNB3, DAMA-236L13.20, NUCLEOLIN, FLNA, MTMR1, LLNLR-271C9.1, CDKN2B, KIRREL1, EXOC6B, TSSK5P, HTATSF1, ANKIB1, GSDME,
GBX2, BZW2, DENND5A, LRP8, TRAIP, RNF145, RP11-534I8.1, TIGD4, HOXC11, PRICKLE3, DBN1, NPM1P9, ITPR3, ZSCAN20, MAPRE1, TULP3, PAM, ARMCX2, CCDC93, PKD2L2, RBMS1, MSLNL, ICE1, DLX4, TBKBP1,
TIGD7, RP11-2H8.3, SAMTOR, MNX1, RAB34, NUP188, COLGALT1, SAR1A, ABCF2, JRKL, E2F7, TCOF1, SET, YWHAG, CHRM4, PHETA2, MEX3A, AHNAK2, TBC1D28, EIF4H, ZDHHC13, RP11-571M6.15, KLHL17, CEP63, EFTUD2,
DPY19L2P5, RP11-622C24.1, MED22, CHST14, HOMER3, ANLN, TMEM43, TRMT6, MPP2, PPM1G, DHX33, SENP3, PIWIL2, PHKA1, CTNNA1, USB1, MGAT5B, OLA1, MROH8, NT5DC2, SMARCD1, DAZ1, RUMY3, CAMSAP2, PLCD3
